# colorectal cancer, susceptibility to, 1

Organism: Homo sapiens
Source: GenCC gene-disease validity submissions

Genes (1):
- GALNT12 (polypeptide N-acetylgalactosaminyltransferase 12): limited (autosomal dominant, Ambry Genetics); limited (unknown, ClinGen); limited (autosomal dominant, Labcorp Genetics (formerly Invitae)) PMID:19617566 PMID:22461326

Identifier: MONDO:0012132
